H4/H2A histone acetyltransferase complex
Homo sapiens, Harmonizome dataset GO Cellular Component Annotations 2025

A multisubunit complex that catalyzes the acetylation of histones H4 and H2A. (Gene Ontology, GO_0043189)

Link: http://amigo.geneontology.org/amigo/term/GO:0043189
Set type: cellular component
Association: gene-cellular component associations from curated gene annotations
Measurement: association by literature curation

Genes (30):
ACTL8, MSL3B, ACTG1, POTEF, KAT5, DMAP1, YEATS2, BRD8, POTEI, MBTD1, MRGBP, MORF4L2, EPC2, POTEJ, VPS72, MORF4L1, ACTL6B, EPC1, RUVBL1, ACTBL2, EP400, POTEE, ING3, MSL3, TRRAP,
MEAF6, ACTL6A, RUVBL2, YEATS4, KAT8
